Phenotype: prothoracic segment anterior compartment
Species: Drosophila melanogaster
Database: FlyBase phenotype annotations (phenotypic class, or the anatomical structure affected)
Description: Any embryonic segment anterior compartment (FBbt:00111533) that is part of some prothoracic segment (FBbt:00000017).
Identifier: FBbt:00007632
Parent terms: is a embryonic segment anterior compartment; part of prothoracic segment; part of parasegment 3

Genes whose perturbation gives this phenotype (1):
- Ubx (Ultrabithorax): Ubx<Ia.hs> PMID:7911774
